Organism: Pan troglodytes
Source: singleCellBase
Tissue: Brain

Markers, PMID 32424074 (31):
NEUROD1, GJA1, GFAP, SLC1A3, HLA-DRA, PCP4, SLC1A2, CST3, PDGFRA, RGCC, CLU, ADGRV1, AGT, EMX2, FGFR3, TIAM1, PTPRZ1, SOX2, MT3, ATP1A4, SLC17A7, HES1, AQP4, MT1F, LGI4,
NDRG2, MBP, RELN, APOE, COL5A3, SPARCL1

Cell type: Astrocytes, Brain
Papers: Single-cell-resolution transcriptome map of Human, chimpanzee, bonobo, and macaque brains
